# MSANTD1 (Myb/SANT DNA binding domain containing 1)

Organism: Homo sapiens
Source: ChEA3 tissue library, pancreas
Content: genes co-expressed with the factor in samples of this tissue

Co-expressed genes (300):
FAM47E, RAX2, ZNF19, SYNPO2L, ZFR2, PRDM14, PLEKHD1, C1orf167, TCTN1, RP11-111M22.2, SLC4A5, CCDC27, FER1L5, CRYBB2P1, RYR3, KIF6, PLA2G4D, CTCFL, LPO, DYNAP, TMC2, PRDM7, RPS6KL1, NPAP1P2, PPP5D1P,
HYKK, CA5A, EFCAB12, LINC02898, CNGB1, ZNF557, RD3, HTRA4, CYP4F8, MYO15A, RGR, RP11-74M13.4, ACSM2A, SCIN, TIGD1, ADGRD2, ZNF773, NPAP1, ACBD7, GRM6, OR7D2, TRIM73, SAG, LINC00680, RP11-307A17.2,
C12orf76, OLA1P3, CCDC30, CFAP92, ARSG, SIAH1, RNFT2, TTC16, PDE6A, CYP4A11, KIR3DX1, RP5-1000K24.2, MGAT4C, OPRM1, XKR4, RP11-551L14.4, GSTO2, ANKLE1, CCL16, GTF2IP7, HAMP, ZNF382, RP5-1063M23.3, NXNL2, TOGARAM2,
AIRE, PXMP4, KCNV1, MTO1, HYDIN, CSPG4P12, CFAP69, SLC1A6, CTD-2554C21.2, KLHL33, STK33, GLIPR1L2, CCDC38, AP4S1, FAM221A, CFAP74, INO80C, ZNF556, TSPAN10, DNAAF4, MCF2L2, SIGLEC8, ZBTB8B, FYB2, DNM1P51,
NPHP1, ITPRID1, CHRNB4, SLC27A5, NANOG, SIGLEC11, ZNF675, ST8SIA5, HELB, AGBL1, FAM186A, CYP1A2, GOSR1, ZNF200, RPL3L, STMND1, CLN5, CCDC122, ACSM2B, SLC2A5, ZNF788P, FBXO24, ZNF426, CPN2, AGXT,
DRC8, ZC3H11D, RPS6KA5, PRSS40A, TPH2, RP11-157L3.11, KIAA2012, CACNB4, GOLGA6L22, KCNB1, C5orf63, IDO2, RP11-24M17.5, DNM1P46, ASPA, TCF23, CRX, AL023806.1, GALR1, SLC24A4, FRMD1, ZNF665, RP11-455G16.1, HERC2P4, PDE12,
TMEM192, PCDHGA6, ACOT11, KCNE1, SPATA31A7, KCNG4, C4BPB, WHAMMP3, AQP7, PRMT8, FGGY, GFOD2, ZNF519, GOLGA2P11, HLA-DQA1, RILPL2, STRC, ISLR2, ZNF620, ZNF844, CHP2, LTO1, RP11-124L9.2, SFTPB, SHC4,
RP11-153I24.5, CYB5R5, PATE4, C2orf92, PCDHA4, XKR5, GNRHR2, CFAP97D1, WDPCP, SFXN2, EPS15P1, ACSBG1, TEX9, ZNF562, SEPTIN7P2, KHDC1, MPP4, TTC34, KLRD1, ABCC9, MOBP, GLB1L3, GYG2P1, SLC22A25, UTS2B,
ALOX12P2, ZNF667, IGFL4, KLK2, RP11-169L17.3, LILRB5, DDHD1, HERC2P8, SHISAL2A, FEM1A, SLC14A2, ZNF793, ARL17A, NOS2P3, NTRK3, CTD-3088G3.8, AKR1B15, RP11-10O17.1, WFDC1, RP11-586D19.1, RP11-646I6.3, SUCLG2P4, DCDC1, ANKRD20A19P, ERVW-1,
ZNF670-ZNF695, CYB5R4, C12orf60, PARP15, MED9, OR11A1, TSSC2, KYNU, C1QTNF9, SPATA31C1, BBS5, APOL4, TVP23A, L2HGDH, ZNF891, OPHN1, ZNF470, ZNF527, RPL23AP82, CCDC125, RDH16, CHST12, GADL1, KRT42P, TAF1L,
C2orf81, AC008132.13, AC079753.4, SMG1P7, CDH8, WTIP, RP11-69H7.2, CATSPERG, LRRTM4, LDHAL6CP, SPEF2, IRAK1BP1, C4orf36, RP1L1, MRPS17P1, ALG11, BCAS4, NEGR1, MYCBPAP, FGF13, HNRNPA1P54, ADH4, LRRC57, IGHVII-30-43, RP11-402K9.1,
ZNF835, ACKR2, ZNF506, RP11-452D2.2, ASB3, ASB4, CHRNA7, DRAXIN, VNN3P, OR2H1, OR7E94P, IL12RB1, SACK1F, ABCA6, KLF8, C5AR2, C2CD3, FBXW12, SMAD2, REDIC1, ZNF483, ZKSCAN3, POU2AF1, CAPS2, ATXN3
